# Arthritis, Juvenile

Organism: Homo sapiens
Source: Harmonizome dataset CTD Gene-Disease Associations
Set type: disease
Association: gene-disease associations by manual literature curation
Measurement: association by literature curation

disease cluster belonging to disease group immune (Genetic Association Database)

Genes (13):
- C8B (complement C8 beta chain)
- SLC11A1 (solute carrier family 11 member 1)
- IFNG (interferon gamma)
- NOS2 (nitric oxide synthase 2)
- IL10 (interleukin 10)
- SELL (selectin L)
- TNF (tumor necrosis factor)
- IL1B (interleukin 1 beta)
- UGT1A10 (UDP glucuronosyltransferase family 1 member A10)
- IL6 (interleukin 6)
- IL1A (interleukin 1 alpha)
- IL2 (interleukin 2)
- RELA (RELA proto-oncogene, NF-kB subunit)

Link: http://ctdbase.org/detail.go?type=disease&acc=MESH:D001171
